GO term: TERT-RMRP complex
Species: Homo sapiens
Database: Gene Ontology annotations
Description: A ribonucleoprotein complex that has RNA-directed RNA polymerase (RdRP) activity, and is composed of telomerase reverse transcriptase (TERT) and the non-coding RNA component of mitochondrial RNA processing endoribonuclease (RMRP).
Identifier: GO:1990572
Synonyms: telomerase reverse transcriptase:RMRP RNA complex
Parent terms: is a RNA-directed RNA polymerase complex; is a ribonucleoprotein complex
Aspect: cellular component
Evidence codes: IDA direct assay; IMP mutant phenotype; IPI physical interaction

Genes annotated directly (2):
- TERT (telomerase reverse transcriptase): part of, IDA PMID:19701182; IPI PMID:19701182
- RMRP (RNA component of mitochondrial RNA processing endoribonuclease): part of, IMP PMID:19701182
